Relations of Homo sapiens LINC00857 in curated interaction databases, through Pathway Commons

LINC00857 interacts with FOXM1 (BioGRID) [PMID 36272615]; OTUB1 (BioGRID) [PMID 36272615].